# rno-miR-9a-5p

Organism: Rattus norvegicus
Source: miRDB v6.0
Method: targets predicted by MirTarget, scored from 50 to 100; a score above 80 is most likely real

Predicted targets, score 80 to 90 (100):
- Fam149b1 (family with sequence similarity 149, member B1)
- Slc4a1 (solute carrier family 4 member 1 (Diego blood group))
- Fbxw17 (F-box and WD-40 domain protein 17)
- Tbc1d8 (TBC1 domain family, member 8)
- Tent5a (terminal nucleotidyltransferase 5A)
- Ikzf5 (IKAROS family zinc finger 5)
- Slc39a14 (solute carrier family 39 member 14)
- Traf3 (Tnf receptor-associated factor 3)
- Shc2 (SHC adaptor protein 2)
- Rere (arginine-glutamic acid dipeptide repeats)
- Six4 (SIX homeobox 4)
- Nid2 (nidogen 2)
- Tmem109 (transmembrane protein 109)
- Dbnl (drebrin-like)
- Rnf111 (ring finger protein 111)
- Rab40b (Rab40b, member RAS oncogene family)
- Itpkc (inositol-trisphosphate 3-kinase C)
- Colec12 (collectin sub-family member 12)
- Phf13 (PHD finger protein 13)
- Dio2 (iodothyronine deiodinase 2)
- Siral2 (SIR2 antiphage like 2)
- Onecut1 (one cut homeobox 1)
- Nox4 (NADPH oxidase 4)
- Cnnm2 (cyclin and CBS domain divalent metal cation transport mediator 2)
- C2h4orf46 (similar to human chromosome 4 open reading frame 46)
- Tbx18 (T-box transcription factor 18)
- Pdcd6ip (programmed cell death 6 interacting protein)
- Mthfd2 (methylenetetrahydrofolate dehydrogenase (NADP+ dependent) 2, methenyltetrahydrofolate cyclohydrolase)
- Ccnt2 (cyclin T2)
- Sgms2 (sphingomyelin synthase 2)
- Slc31a2 (solute carrier family 31 member 2)
- Bicc1 (BicC family RNA binding protein 1)
- Lmbrd2 (LMBR1 domain containing 2)
- Fyttd1 (forty-two-three domain containing 1)
- Capza1 (capping actin protein of muscle Z-line subunit alpha 1)
- Nutf2 (nuclear transport factor 2)
- Ralgds (ral guanine nucleotide dissociation stimulator)
- Arfgef1 (ARF guanine nucleotide exchange factor 1)
- Shroom4 (shroom family member 4)
- Adamts9 (ADAM metallopeptidase with thrombospondin type 1 motif, 9)
- Serinc5 (serine incorporator 5)
- Rig1 (RNA sensor RIG-1)
- Tenm4 (teneurin transmembrane protein 4)
- Samd11 (sterile alpha motif domain containing 11)
- Adgrl4 (adhesion G protein-coupled receptor L4)
- Crim1 (cysteine rich transmembrane BMP regulator 1)
- Tesk2 (testis associated actin remodelling kinase 2)
- Pwwp3b (PWWP domain containing 3B)
- Ark2n (arkadia (RNF111) N-terminal like PKA signaling regulator 2N)
- Mbtps1 (membrane-bound transcription factor peptidase, site 1)
- Ift52 (intraflagellar transport 52)
- Grwd1 (glutamate-rich WD repeat containing 1)
- Col9a1 (collagen type IX alpha 1 chain)
- Frmd6 (FERM domain containing 6)
- Deup1 (deuterosome assembly protein 1)
- Syt4 (synaptotagmin 4)
- Ctnnal1 (catenin alpha-like 1)
- Clock (clock circadian regulator)
- Vcan (versican)
- Pabpc6 (poly(A) binding protein, cytoplasmic 6)
- Slc20a2 (solute carrier family 20 member 2)
- Tor1aip2 (torsin 1A interacting protein 2)
- Tbpl1 (TATA-box binding protein like 1)
- 2510039O18Rikl (RIKEN cDNA 2510039O18 gene like)
- Dkk2 (dickkopf WNT signaling pathway inhibitor 2)
- Rnf19a (ring finger protein 19A, RBR E3 ubiquitin protein ligase)
- Txndc5 (thioredoxin domain containing 5)
- Ano1 (anoctamin 1)
- Zfp263 (zinc finger protein 263)
- Cc2d1b (coiled-coil and C2 domain containing 1B)
- Cep104 (centrosomal protein 104)
- Cnot7 (CCR4-NOT transcription complex, subunit 7)
- Card19 (caspase recruitment domain family, member 19)
- Fyco1 (FYVE and coiled-coil domain autophagy adaptor 1)
- Ankrd13a (ankyrin repeat domain 13a)
- Lyve1 (lymphatic vessel endothelial hyaluronan receptor 1)
- Pygo2 (pygopus family PHD finger 2)
- Slc50a1 (solute carrier family 50 member 1)
- Ulk2 (unc-51 like autophagy activating kinase 2)
- Atg14 (autophagy related 14)
- Pamr1 (peptidase domain containing associated with muscle regeneration 1)
- Tgfbr2 (transforming growth factor, beta receptor 2)
- Lum (lumican)
- Cdc25a (cell division cycle 25A)
- Ntng1 (netrin G1)
- Nfatc3 (nuclear factor of activated T-cells 3)
- Elavl1 (ELAV like RNA binding protein 1)
- Slc25a24 (solute carrier family 25 member 24)
- Nefh (neurofilament heavy chain)
- Snx7 (sorting nexin 7)
- Lipa (lipase A, lysosomal acid type)
- Maea (macrophage erythroblast attacher, E3 ubiquitin ligase)
- Ndufab1 (NADH:ubiquinone oxidoreductase subunit AB1)
- Reep4 (receptor accessory protein 4)
- Gzf1 (GDNF-inducible zinc finger protein 1)
- Pias3 (protein inhibitor of activated STAT, 3)
- Rhobtb1 (Rho-related BTB domain containing 1)
- Pak4 (p21 (RAC1) activated kinase 4)
- Tnfsf13b (TNF superfamily member 13b)
- Lmna (lamin A/C)

Predicted targets, score 90 to 100 (63):
- Pcgf6 (polycomb group ring finger 6)
- Ccng1 (cyclin G1)
- Slc19a2 (solute carrier family 19 member 2)
- Prdm1 (PR/SET domain 1)
- Ldlrap1 (low density lipoprotein receptor adaptor protein 1)
- Rfesd (Rieske (Fe-S) domain containing)
- Nell1 (neural EGFL like 1)
- Enpep (glutamyl aminopeptidase)
- Nxpe3 (neurexophilin and PC-esterase domain family, member 3)
- Dyrk1b (dual specificity tyrosine phosphorylation regulated kinase 1B)
- Slc2a2 (solute carrier family 2 member 2)
- Shc1 (SHC adaptor protein 1)
- Galnt3 (polypeptide N-acetylgalactosaminyltransferase 3)
- Ranbp17 (RAN binding protein 17)
- Socs5 (suppressor of cytokine signaling 5)
- Slc9a1 (solute carrier family 9 member A1)
- Tgfbi (transforming growth factor, beta induced)
- Myocd (myocardin)
- Ap1s2 (adaptor related protein complex 1 subunit sigma 2)
- Tex10 (testis expressed 10)
- Stard13 (StAR-related lipid transfer domain containing 13)
- Zkscan1 (zinc finger with KRAB and SCAN domains 1)
- Foxp4 (forkhead box P4)
- Klf5 (KLF transcription factor 5)
- Dse (dermatan sulfate epimerase)
- Il10rb (interleukin 10 receptor subunit beta)
- Tlnrd1 (talin rod domain containing 1)
- Sptlc2 (serine palmitoyltransferase, long chain base subunit 2)
- Pxdn (peroxidasin)
- Stk3 (serine/threonine kinase 3)
- Phf20l1 (PHD finger protein 20-like 1)
- P4ha2 (prolyl 4-hydroxylase subunit alpha 2)
- Kcnj14 (potassium inwardly-rectifying channel, subfamily J, member 14)
- Mypn (myopalladin)
- Plpp6 (phospholipid phosphatase 6)
- Zfp280d (zinc finger protein 280D)
- Fnip2 (folliculin interacting protein 2)
- Shtn1 (shootin 1)
- Cthrc1 (collagen triple helix repeat containing 1)
- Ccdc43 (coiled-coil domain containing 43)
- Pdgfrb (platelet derived growth factor receptor beta)
- Emb (embigin)
- Fbxo5 (F-box protein 5)
- Myh9 (myosin, heavy chain 9)
- Rab34 (RAB34, member RAS oncogene family)
- Klf7 (KLF transcription factor 7)
- Calb2 (calbindin 2)
- Dnajc14 (DnaJ heat shock protein family (Hsp40) member C14)
- Oxsr1 (oxidative stress responsive kinase 1)
- Kif13a (kinesin family member 13A)
- Trpm7 (transient receptor potential cation channel, subfamily M, member 7)
- Map3k3 (mitogen activated protein kinase kinase kinase 3)
- Ipo4 (importin 4)
- Ggps1 (geranylgeranyl diphosphate synthase 1)
- Srsf6 (serine and arginine rich splicing factor 6)
- Foxg1 (forkhead box G1)
- Vav3 (vav guanine nucleotide exchange factor 3)
- Ybx3 (Y box binding protein 3)
- Mdga2 (MAM domain containing glycosylphosphatidylinositol anchor 2)
- Synj1 (synaptojanin 1)
- Mdga1 (MAM domain containing glycosylphosphatidylinositol anchor 1)
- Slc10a3 (solute carrier family 10, member 3)
- Itm2b (integral membrane protein 2B)

Transcript models since retired from RefSeq, score 80 or more (1):
NM_001106635
